# negative regulation of synaptic vesicle exocytosis (GO:2000301)

Organism: Rattus norvegicus
Source: miEAA, GO Annotations indirect mature

microRNAs (3):
- rno-miR-292-5p
- rno-miR-30a-5p
- rno-miR-30e-5p
